Organism: Macaca mulatta
Source: Gene Ontology annotations
Aspect: biological process
Evidence codes: IEA electronic annotation

Genes annotated directly (2):
- BECN2 (beclin 2): involved in, IEA
- GPRASP1: involved in, IEA

GO term: G protein-coupled receptor catabolic process
The chemical reactions and pathways resulting in the breakdown of a G protein-coupled receptor.
Identifier: GO:1990172
Synonyms: G-protein coupled receptor catabolic process
Parent terms: is a receptor catabolic process; is a negative regulation of G protein-coupled receptor signaling pathway
